hsa-miR-4782-3p
Homo sapiens, DIANA-TarBase v9

Targets supported by Luciferase Reporter Assay (5):
- FBXW7 (F-box and WD repeat domain containing 7)
- LEF1 (lymphoid enhancer binding factor 1)
- SOX14 (SRY-box transcription factor 14)
- USP14 (ubiquitin specific peptidase 14)
- XIAP (X-linked inhibitor of apoptosis)
